Phenotype: RNA accumulation: increased (hydrogen peroxide)
Species: Saccharomyces cerevisiae S288C
Database: Saccharomyces Genome Database phenotype annotations
Parent terms: is a RNA accumulation: increased

Genes whose perturbation gives this phenotype (4):
- HEF3 (translation elongation factor EF-3): null, classical genetics, increase in the levels of YEF3 mRNA under harsh stress conditions PMID:33260587
- RHO5 (Rho family GTPase RHO5): null, classical genetics, increased expression of genes involved in glucose uptake, the pentose phosphate pathway, stress prot PMID:40924759
- SLX5 (SUMO-targeted ubiquitin ligase complex subunit SLX5): null, classical genetics, increase in the expression of CTT1 mRNA relative to wt in response to H2O2-induced oxidative stress PMID:35981831; null, classical genetics, increase in the expression of YAP1 mRNA relative to wt in response to H2O2-induced oxidative stress PMID:35981831; null, classical genetics, significant increase in the expression of GPX1 mRNA relative to wt in response to H2O2-induced oxida PMID:35981831; 2 more
- YPK9 (putative acid anhydride hydrolase): null, classical genetics, up-regulation of the mRNAs of oxidative stress-related genes relative to wt including: GPX2, GPX3, T PMID:34524607
